Organism: Sus scrofa
Source: Gene Ontology annotations
Aspect: biological process
Evidence codes: IBA biological aspect of ancestor; IEA electronic annotation

Genes annotated directly (2):
- CHRNA5 (cholinergic receptor nicotinic alpha 5 subunit): involved in, IBA; IEA
- CHRNA4 (cholinergic receptor nicotinic alpha 4 subunit): involved in, IBA; IEA

Genes annotated directly: involved in, IBA (5):
CHRNA1, CHRNA2, CHRNA3, CHRNA6, CHRNB3

Genes annotated directly: involved in, IEA (18):
HIP1, GIPC1, GRIN3A, NGFR, BACE1, NRXN3, DGKI, SYT12, LAMP5, GRM2, CHRD, CHRM2, ADRA2A, MYO6, APBA2, YWHAH, ADORA2B, ADCY1

Further genes annotated to more specific terms (4):
- FMR1 (Fragile X messenger ribonucleoprotein 1)
- FXR1 (FMR1 autosomal homolog 1)
- FXR2 (FMR1 autosomal homolog 2)
- RAB3A (RAB3A, member RAS oncogene family)

GO term: presynaptic modulation of chemical synaptic transmission
Any process, acting in the presynapse that results in modulation of chemical synaptic transmission.
Identifier: GO:0099171
Parent terms: is a modulation of chemical synaptic transmission
Child terms with annotated genes: regulation of presynaptic dense core granule exocytosis (1); regulation of translation at presynapse, modulating synaptic transmission (3)
